# Axon guidance

Organism: Homo sapiens
Source: Harmonizome dataset Reactome Pathways 2014
Set type: pathway

The chemotaxis process that directs the migration of an axon growth cone to a specific target site in response to a combination of attractive and repulsive cues. (Gene Ontology, GO_0007411)

Genes (327):
ABL1 ABL2 ABLIM1 ABLIM2 ABLIM3 ACTB ACTG1 ACTR2 ACTR3 ADAM10 AGAP2 AGRN ALCAM ANK1 ANK2 ANK3 AP2A1 AP2A2 AP2B1 AP2M1 AP2S1 APH1A APH1B ARHGAP35 ARHGAP39
ARHGEF11 ARHGEF12 ARHGEF28 ARHGEF7 ARPC1A ARPC2 ARPC3 ARPC4 ARPC5 ARTN CACNA1C CACNA1D CACNA1G CACNA1H CACNA1I CACNA1S CACNB1 CACNB2 CACNB3 CACNB4 CAP1 CAP2 CD24 CD72 CDC42
CDK1 CDK5 CDK5R1 CFL1 CHL1 CLASP1 CLASP2 CLTA CLTB CLTC CLTCL1 CNTN1 CNTN2 CNTN6 CNTNAP1 COL4A1 COL4A2 COL4A3 COL4A4 COL4A5 COL6A1 COL6A2 COL6A3 COL6A5 COL6A6
COL9A1 COL9A2 COL9A3 CREB1 CRMP1 CSNK2A1 CSNK2A2 CSNK2B DCC DCX DLG1 DLG3 DLG4 DNM1 DNM2 DNM3 DOCK1 DPYSL2 DPYSL3 DPYSL4 DPYSL5 EFNA1 EFNA2 EFNA3 EFNA4
EFNA5 EFNB1 EFNB2 EFNB3 EGFR ENAH EPHA1 EPHA10 EPHA2 EPHA3 EPHA4 EPHA5 EPHA6 EPHA7 EPHA8 EPHB1 EPHB2 EPHB3 EPHB4 EPHB6 ERBB2 EVL EZR FARP2 FES
FGFR1 FYN GDNF GFRA1 GFRA2 GFRA4 GIT1 GPC1 GRB2 GRIN1 GRIN2B GSK3B HJV HRAS HSP90AA1 HSP90AB1 HSPA8 IL6 IL6R IL6ST ITGA1 ITGA10 ITGA2 ITGA2B ITGA5
ITGA9 ITGAV ITGB1 ITGB3 ITSN1 JAK1 JAK2 KALRN KCNQ2 KCNQ3 KDR KIF4A KIF4B KRAS L1CAM LAMA1 LAMB1 LAMC1 LIMK1 LIMK2 LYN MAP2K1 MAP2K2 MAPK1 MAPK3
MET MMP2 MMP9 MSN MYH10 MYH11 MYH14 MYH9 MYL12A MYL12B MYL6 MYL9 MYO10 NCAM1 NCAN NCK1 NCK2 NCSTN NEO1 NFASC NGEF NRAS NRCAM NRP1 NRP2
NRTN NTN1 NTN4 NUMB PAK1 PAK2 PAK3 PAK4 PAK5 PAK6 PFN1 PFN2 PIP5K1C PITPNA PLCG1 PLXNA1 PLXNA2 PLXNA3 PLXNA4 PLXNB1 PLXNB3 PLXNC1 PLXND1 PRKCQ PRNP
PSEN2 PSENEN PSPN PTK2 PTPN11 PTPRA PTPRC RAC1 RAC2 RAF1 RANBP9 RASA1 RDX RGMA RGMB RHOA RHOB RHOC RHOG RND1 ROBO1 ROBO2 ROBO3 ROCK1 ROCK2
RPS6KA1 RPS6KA2 RPS6KA3 RPS6KA4 RPS6KA5 RPS6KA6 RRAS SCN10A SCN11A SCN1A SCN1B SCN2A SCN2B SCN3A SCN3B SCN4A SCN4B SCN5A SCN7A SCN8A SCN9A SDC2 SDCBP SEMA3A SEMA3E
SEMA4A SEMA4D SEMA5A SEMA6A SEMA6D SEMA7A SH3GL2 SHB SHTN1 SIAH1 SIAH2 SLIT1 SLIT2 SLIT3 SOS1 SOS2 SPTA1 SPTAN1 SPTB SPTBN1 SPTBN2 SPTBN4 SPTBN5 SRC SRGAP1
SRGAP2 SRGAP3 ST8SIA2 ST8SIA4 TIAM1 TLN1 TREM2 TRIO TRPC1 TRPC3 TRPC4 TRPC5 TRPC6 TRPC7 TYK2 TYROBP UNC5A UNC5B UNC5C UNC5D VASP VAV2 VAV3 VEGFA WASL
YES1 YWHAB

Link: http://www.reactome.org/PathwayBrowser/#/R-HSA-422475
